Structure: larval ventral sensory cluster group
Species: Drosophila melanogaster
Database: Alliance of Genome Resources curated wild-type expression
Description: Group of sense organs, and the somas and dendrites of sensory neurons, located ventrally in a larval segment (Campos-Ortega and Hartenstein, 1997). It lies outside the ventrolateral and ventral muscles, beneath the ventral insertion of the lateral transverse muscles (Campos-Ortega and Hartenstein, 1997). It can be divided into two smaller clusters (ventral and ventral'), with the axons of neurons of each cluster following a different branch of the segmental nerve (Willams and Shepherd, 1999). The pattern of sense organs and neurons is highly similar in segments A1-7, and slightly modified in the thoracic segments (Campos-Ortega and Hartenstein, 1997).
Identifier: FBbt:00007295
Synonyms: ventral group of sensory organs
Parent terms: is a sensory cluster; part of larva
Child terms with annotated genes: larval ventral sensory cluster group of A1-7 (3); larval thoracic ventral sensory cluster group (7); larval ventral sensory cluster (7); larval ventral' sensory cluster (3)

Genes expressed here (1):
- unc-119 (unc-119): (embryonic stage 17, RNA in situ) PMID:10858820; (embryonic stage 16, RNA in situ) PMID:10858820

Further genes annotated to more specific terms (10):
bbg, Dll, Eh, Mab66B2, Rh5, Rh6, Sans, TrpA1, vn, y
